Gene set: cdc5l
Organism: Homo sapiens
Source: Harmonizome dataset GeneRIF Biological Term Annotations
Set type: biological term
Association: gene-biological term associations from literature-supported statements describing functions of genes
Measurement: association by literature curation
cell division cycle 5-like. The protein encoded by this gene shares a significant similarity with Schizosaccharomyces pombe cdc5 gene product, which is a cell cycle regulator important for G2/M transition. This protein has been demonstrated to act as a positive regulator of cell cycle G2/M progression. It was also found to be an essential component of a non-snRNA spliceosome, which contains at least five additional protein factors and is required for the second catalytic step of pre-mRNA splicing. [provided by RefSeq, Jul 2008] (NCBI Entrez Gene Database, 988)

Genes (7):
ATR, CDC5L, CTNNBL1, PLRG1, PRPF19, PRPF31, TTF2
